Relations of Homo sapiens IL21R in MSigDB transcription factor motif sets, through Pathway Commons

IL21R has its expression controlled by ATF3; ESRRA; HNF4A.